GO term: RNA (guanine-N7)-methylation
Species: Rattus norvegicus
Database: Gene Ontology annotations
Description: The addition of a methyl group to the N7 atom in the base portion of a guanine nucleotide residue in an RNA molecule.
Identifier: GO:0036265
Parent terms: is a RNA methylation
Child terms with annotated genes: rRNA (guanine-N7)-methylation (2); tRNA (guanine-N7)-methylation (2); RNA 5'-cap (guanine-N7)-methylation (2)
Aspect: biological process
Evidence codes: IBA biological aspect of ancestor; IEA electronic annotation; ISO sequence orthology

Genes annotated directly (2):
- Mettl1 (methyltransferase 1, tRNA methylguanosine): involved in, IBA; IEA; ISO
- Wdr4 (WDR4 tRNA N7-guanosine methyltransferase non-catalytic subunit): involved in, IEA

Further genes annotated to more specific terms (4):
Bud23, Ramac, Rnmt, Trmt112
